Disease: Carcinoma, Transitional Cell
Species: Homo sapiens
Database: Comparative Toxicogenomics Database
Identifier: MESH:D002295

Therapeutic target genes (6):
- AMBP (alpha-1-microglobulin/bikunin precursor): PMID 14644129
- CSF3 (colony stimulating factor 3): PMID 7525883, 7543010
- IFNA: PMID 2297754
- IFNA2 (interferon alpha 2): PMID 17172406
- IFNB1 (interferon beta 1): PMID 2297754
- TNF (tumor necrosis factor): PMID 3361654

Marker or mechanism genes (37):
- APAF1 (apoptotic peptidase activating factor 1): PMID 17133271
- ARID1A (AT-rich interaction domain 1A): PMID 21822268
- CCND1 (cyclin D1): PMID 12151359
- CDKN1A (cyclin dependent kinase inhibitor 1A): PMID 12151359, 18640142
- CHD6 (chromodomain helicase DNA binding protein 6): PMID 21822268
- CREBBP (CREB binding lysine acetyltransferase): PMID 21822268
- DAPK1 (death associated protein kinase 1): PMID 17133271
- EP300 (EP300 lysine acetyltransferase): PMID 21822268
- ESPL1 (extra spindle pole bodies like 1, separase): PMID 24121792
- ESR2 (estrogen receptor 2): PMID 16700038
- FGFR3 (fibroblast growth factor receptor 3): PMID 24121792
- GGH (gamma-glutamyl hydrolase): PMID 19815704
- GPX1 (glutathione peroxidase 1): PMID 15247771
- HRAS (HRas proto-oncogene, GTPase): PMID 3433577
- HRH2 (histamine receptor H2): PMID 6224980
- IGFBP3 (insulin like growth factor binding protein 3): PMID 21347663
- KDM6A (lysine demethylase 6A): PMID 21822268
- KMT2A (lysine methyltransferase 2A): PMID 21822268
- KMT2C (lysine methyltransferase 2C): PMID 21822268
- MIR100 (microRNA 100): PMID 30026881
- MIR145 (microRNA 145): PMID 30026881
- MIR205 (microRNA 205): PMID 25586904
- MIR29C (microRNA 29c): PMID 30026881
- MIR33B (microRNA 33b): PMID 30026881
- MIR34B (microRNA 34b): PMID 30026881
- MIR4324 (microRNA 4324): PMID 30026881
- MIR532 (microRNA 532): PMID 30639441
- MIR99A (microRNA 99a): PMID 30026881
- NCOR1 (nuclear receptor corepressor 1): PMID 21822268
- PABPC1 (poly(A) binding protein cytoplasmic 1): PMID 25783786
- PLAU (plasminogen activator, urokinase): PMID 14644129
- PROM1 (prominin 1): PMID 32673656
- PTGS2 (prostaglandin-endoperoxide synthase 2): PMID 10582676, 10873095, 12151359, 12664575
- STAG2 (STAG2 cohesin complex component): PMID 24121792
- TACC3 (transforming acidic coiled-coil containing protein 3): PMID 24121792
- TP53 (tumor protein p53): PMID 22929185
- VDR (vitamin D receptor): PMID 16080513
